RBPJL (recombination signal binding protein for immunoglobulin kappa J region like)
Homo sapiens, ChEA3 tissue library, circulatory

Content: genes co-expressed with the factor in samples of this tissue

Co-expressed genes (300):
KLHL14 HMGB3P20 SLC12A5 SBK1 LINGO3 RP11-844G16.1 FAM9A ADAP1 GRM2 AC079248.1 CH17-224D4.1 RP11-93H10.1 GABRA1 IGHD NUPR1 CT476828.20 PDX1 RP11-814E24.1 GABRA2 DUX4L25 IGKV2D-24 TRIM71 FGA SPATA31E2P AC013439.4
ZNF585B AL121578.7 SPRR3 OR4A6P DMRTC1B DMRTC1 TNFRSF13B PPIAL4G MROH7 TARM1 IGKJ5 RP5-945F2.1 IGHJ6 C9orf152 OR5BR1P PNPT1P2 RP11-432M8.5 CTD-3187F8.6 RP11-361M4.1 PIPSL HLA-V VN1R53P PPP1R26P3 GOLGA2P9 IGHV3-25
OR2H1 OR2W1 POU5F1P7 RP11-468N14.11 TRBV5-7 POU2AF1 TOX3 ADGRF2P BORCS8 RP11-404K5.2 KCNJ6 AC245015.1 CCER1 GHC-1077H7.2 AC004019.10 NOS2P4 CH17-212P11.5 HLA-F RP11-170L3.6 CYP4F9P HAUS8P1 OR11J2P RP1-197J16.2 RP11-529A4.16 RP13-24G8.2
SYF2P1 VN1R104P AC114783.1 RBM47 SAGE2P FAM30C RP11-436M15.1 BTBD19 RP1-292L20.2 IGKV1-33 WDR87 DUX4L19 RP13-347D8.7 MUC7 KRT26 RP11-321E2.2 USP17L9P FAM90A10 REG3A OR6N2 TRAJ45 TRBV7-4 CFAP65 RP11-501H19.2 ATP5PBP4
CTD-2351A8.1 IGHV3-57 KRTAP5-6 MTND4LP20 PRAMEF15 PRAMEF26 RP11-363G10.3 RP13-644M16.4 UBQLN1P1 OR4K6P OR5I1 TXNL1P1 PRPS1P1 HSPE1P26 GPRC5A SIX6 HMGB1P17 CRNN MTND6P10 SALL4P2 OR6C65 KRTAP13-4 MTND2P11 IGKV6-21 PEX12P1
RP11-529O20.2 TRIM15 IGLV6-57 MTND1P26 GABRA3 TNRC18P3 MUC5B E2F4P1 AC009237.13 AC009237.5 AC130464.1 AC151960.1 IGKV3D-25 NR1H5P OR14C36 OR2U1P OR51H2P PDCL2P1 RP11-323C15.1 RP11-432M8.20 RP11-529A4.9 IGKV1D-12 OR6C66P RP11-578F21.4 LARP1BP3
RP11-249L12.1 CFAP70 RP11-633G11.1 ANTXRLP1 GOLGA6L2 USP17L22 IGHJ3P NANOGP10 RP11-598D12.5 MAGEB18 TRAJ12 SEPTIN7P2 ARRDC5 PMEL RP11-368M16.7 AC144838.2 VN1R32P TMCO5B PGAM4P2 CD19 CCDC182 GOT2P1 TRGJP1 MS4A1 CR2
PDP2 KRTAP24-1 REG1B DUX4L18 NMNAT1P3 RP11-405F3.2 BANK1 IGHV3-73 DCANP1 MTCYBP11 PRAMEF5 TRAV38-1 EHBP1L1 SAGE4P IGKV2-30 GPC2 IGHV3-53 REG1A TMEM78 RPL31P54 ZNF19 RP11-647P12.2 HOXB13 ALB SRRM4
C12orf42 FAM90A13 IGSF9 MLECP1 NDP TNRC18P2 AC009784.4 IFT81 TRBV19 FRG2IP OR4H12P IGKJ4 IGHV1-24 IGKV1-5 RP11-702C7.2 GAD2 KCNK6 GOLGA2 RP11-188P8.3 CH507-254M2.5 TNR RP5-1050K3.3 TRBV3-1 REXO1L2P CTNNA2
PABPC1P6 TRIM53BP TRAJ39 CSH1 AC073143.1 ACNATP CTC-457E21.5 ELL2P4 GAGE12H IGLV3-30 LLNLF-191E4.2 MTCO2P7 OR11Q1P OR2AS2P OR5T2 OR6D1P OR7E160P RP1-253B10.2 RP11-104D21.2 RP11-291C6.1 RP11-419C19.3 RP11-432M8.16 RP11-715G15.2 RP13-34L8.8 RPL23AP54
SAA3P SPRR1A TRGV11 FAM30B CDRT15P2 HMGB3P11 OR52E7P CYP11B1 KLK4 TRAJ19 KIR2DL4 AC005609.2 PLA2G2F RP11-815I9.3 IGSF5 QTRT1P1 BNIP3P2 CNTNAP4 HMGN1P8 RP11-782K4.1 RP11-496I2.7 UBQLN4P2 TTBK1 CBX1P5 IGHV3-32
PCYT1B RP11-642E20.2 RP11-1003J3.1 CNNM1 OR51A6P CH17-60O17.7 PPM1E RP11-12A20.6 RP11-362I1.2 TRAJ13 IGKJ2 RP11-80F22.8 TRBJ1-3 GTF2F2P2 PRR9 SMG1P7 CTD-2501O3.2 TRAV41 CFAP47 IGHV3-15 RP11-793L10.1 RP11-32B5.5 RP11-111A24.2 RPL9P33 AC067945.3
